fructokinase activity
Caenorhabditis elegans, Gene Ontology annotations

Catalysis of the reaction: ATP + D-fructose = ADP + D-fructose 6-phosphate.

Identifier: GO:0008865
Parent terms: is a hexokinase activity
Aspect: molecular function
Evidence codes: IBA biological aspect of ancestor; IEA electronic annotation

Genes annotated directly (3):
- hxk-2 (Phosphotransferase): enables, IBA; IEA
- hxk-3 (Phosphotransferase): enables, IBA
- hxk-1 (Phosphotransferase): enables, IBA; IEA
